# L-malate dehydrogenase (NAD+) activity

Organism: Drosophila melanogaster
Source: Gene Ontology annotations
Aspect: molecular function
Evidence codes: IBA biological aspect of ancestor; IDA direct assay; IEA electronic annotation

Catalysis of the reaction: (S)-malate + NAD+ = oxaloacetate + NADH + H+.

Genes annotated directly (4):
- Mdh2 (Malate dehydrogenase 2): enables, IDA PMID:109448; IEA; IBA
- Mdh1 (Malate dehydrogenase 1): enables, IDA PMID:109448; IDA PMID:4313528; IDA (part of malate metabolic process; part of oxaloacetate metabolic process) PMID:45555; IEA; 1 more
- CG10748 (uncharacterized protein): enables, IEA; IBA
- CG10749 (uncharacterized protein): enables, IEA; IBA

Identifier: GO:0030060
Synonyms: NAD-L-malate dehydrogenase activity
Parent terms: is a malate dehydrogenase activity; is a oxidoreductase activity, acting on the CH-OH group of donors, NAD or NADP as acceptor
